# MP_ABSENT_PALATAL_SHELF

Organism: Mus musculus
Source: MSigDB 2026.2.Mm, Mammalian Phenotype Ontology

absence of the palatal projections from the inner part of the maxillary processes that fuse to form the secondary palate

Members (5):
- Col2a1 (collagen, type II, alpha 1)
- Dlx2 (distal-less homeobox 2)
- Ptch1 (patched 1)
- Efnb1 (ephrin B1)
- Ccp110 (centriolar coiled coil protein 110)

Exact source: MP:0009882
